retina vasculature development in camera-type eye (GO:0061298)
Rattus norvegicus, miEAA, GO Annotations indirect mature

microRNAs (5):
- rno-miR-206-3p
- rno-miR-34a-3p
- rno-miR-433-3p
- rno-miR-494-3p
- rno-miR-99a-5p
